GO term: myoblast fate commitment
Species: Sus scrofa
Database: Gene Ontology annotations
Description: The process in which the developmental fate of a cell becomes restricted such that it will develop into a myoblast. A myoblast is a mononucleate cell type that, by fusion with other myoblasts, gives rise to the myotubes that eventually develop into skeletal muscle fibers.
Identifier: GO:0048625
Parent terms: is a cell fate commitment; part of myoblast differentiation
Child terms with annotated genes: myoblast fate determination (1)
Aspect: biological process
Evidence codes: IEA electronic annotation

Genes annotated directly (2):
- EPAS1 (endothelial PAS domain protein 1): involved in, IEA
- TCF7L2 (transcription factor 7 like 2): involved in, IEA

Further genes annotated to more specific terms (1):
MYOD1
